Organism: Homo sapiens
Source: Harmonizome dataset Pathway Commons Protein-Protein Interactions
Set type: interacting protein
Association: protein-protein associations from low-throughput or high-throughput protein-protein interaction data
Measurement: association by data aggregation

Genes (998):
AAK1, ABI1, ABL1, ABL2, ABR, ACAP2, ACOT11, ACOX3, ACSF2, ACTB, ACTN4, ACVR1, ACVR2A, ACVR2B, ADAM10, ADK, ADRM1, AGK, AHNAK, AHRR, AIDA, AKT1, AKT1S1, AKT2, AKT3,
ALDOA, ALPK3, AMBRA1, ANAPC7, ANKFY1, ANKRD11, ANKRD17, ANXA1, ANXA11, ANXA2, ANXA3, ANXA4, ANXA5, ANXA6, ANXA7, ANXA9, AP1G1, AP1M2, AP1S1, AP2A1, AP2A2, AP2B1, AP2M1, AP3B1, AP3D1,
AP3M1, AP3S1, APBA3, APPL2, ARAF, ARAP1, ARAP3, ARCN1, ARF1, ARF4, ARF6, ARFGEF1, ARFGEF2, ARFRP1, ARHGAP1, ARHGAP17, ARHGAP18, ARHGAP35, ARHGAP8, ARHGEF1, ARHGEF10L, ARHGEF2, ARHGEF26, ARL1, ARL15,
ARL2, ARL5A, ARL6IP1, ARL8A, ARL8B, ASAH1, ASPSCR1, ATAD3B, ATF2, ATG13, ATG3, ATG5, ATG7, ATM, ATP5F1A, ATP5F1B, ATP6V0C, ATP6V0D1, ATP6V1A, ATP6V1B2, ATP6V1C1, ATP6V1C2, ATP6V1D, ATP6V1E1, ATP6V1G1,
ATP6V1H, ATR, AURKA, AURKB, AZI2, BAG3, BAIAP2, BAZ1A, BAZ1B, BCAP29, BCAP31, BCCIP, BCL2L1, BCR, BET1, BIN1, BLK, BLOC1S1, BLOC1S2, BLOC1S4, BLOC1S5, BLOC1S6, BMP2K, BNIP1, BRAF,
BRCA1, BRD3, BRD4, BRD9, BTK, C2CD5, C7orf25, CAB39, CACYBP, CAD, CADPS2, CALM1, CALR, CAMK2A, CAMK2B, CAMK2D, CAMK2G, CAMKK2, CANX, CASK, CCDC50, CCND1, CCNH, CCT2, CDC23,
CDC37, CDC42, CDC42BPA, CDC42BPB, CDC42BPG, CDC42SE2, CDC5L, CDIPT, CDK1, CDK11A, CDK12, CDK2, CDK3, CDK4, CDK5, CDK7, CDK9, CDYL, CENPV, CFL1, CFP, CHD3, CHD4, CHEK1, CHMP1A,
CHMP1B, CHMP2A, CHMP5, CHMP6, CHP1, CIB1, CISD2, CKAP5, CLASP2, CLCN7, CLIP1, CLN5, CLPB, CLTA, CLTC, CNN2, CNPY3, COG3, COG4, COG5, COMMD3, COPB1, COPB2, COPE, COPG1,
COPZ1, COQ8A, CPLX1, CPNE1, CPNE3, CSK, CSNK1A1, CSNK1A1L, CSNK1D, CSNK1E, CSNK1G1, CSNK1G2, CSNK1G3, CSNK2A1, CSNK2A2, CSNK2B, CTNNB1, CTNND1, CTSA, CUX1, DAP, DCLK3, DCTN2, DCTN3, DCTPP1,
DDB1, DEPTOR, DGKK, DGKQ, DHRS7, DHX36, DIAPH1, DIDO1, DNM1L, DNM2, DNMBP, DNMT1, DOCK1, DOCK5, DOCK6, DOK2, DOP1B, DST, DTNBP1, DUSP3, DYNC1H1, DYNC1I2, DYNC1LI1, DYNC1LI2, DYNLL1,
DYNLRB1, DYRK1A, ECSIT, EEF2K, EFNA1, EGF, EGFR, EHD1, EHD4, EHMT2, EIF2B1, EIF2B2, EIF2B3, EIF2B4, EIF2B5, EIF2D, EIF3B, EIF3C, EIF3F, EIF3J, EIF4E, EIF4EBP1, EIF4EBP2, ELL, ELMO3,
EPB41L2, EPB41L5, EPHA2, EPHA5, EPHA7, EPHB1, EPHB2, EPHB3, EPHB4, EPS8, EPS8L2, EPS8L3, ERBB3, ERBB4, ERBIN, ERGIC1, ERGIC2, ERGIC3, ERLIN1, ERLIN2, ESR1, ETV7, EXOC1, EXOC2, EXOC3,
EXOC4, EXOC5, EXOC6, EXOC7, EXOC8, EXPH5, FBXO9, FBXW7, FER, FERMT1, FES, FGD3, FGD4, FGR, FIG4, FKBP1A, FKBP8, FLII, FLNA, FLNB, FLOT1, FNBP1L, FRK, FRMPD3, FYN,
G3BP1, GAA, GAB1, GAB2, GADD45GIP1, GAK, GALC, GAPVD1, GBA1, GBF1, GDI2, GIGYF2, GLYR1, GM2A, GNA11, GNAI1, GNAI2, GNAI3, GNAQ, GNAS, GNB1, GNB1L, GNB2, GNB3, GNB5,
GNG2, GOLGA7, GOLIM4, GOLPH3, GOLPH3L, GOLT1B, GOPC, GOSR1, GOSR2, GPHN, GPRC5A, GRAP2, GRB10, GRB2, GRIPAP1, GRTP1, GSK3A, GSK3B, GTF3C2, GTF3C5, GTPBP1, HAUS1, HAUS3, HAX1, HCFC1,
HCK, HGS, HIF1A, HIP1, HIP1R, HIPK1, HLA-B, HLA-C, HNRNPUL1, HOOK1, HOOK2, HRAS, HRNR, HSF1, HSP90AB1, HSPA1B, HSPA4, HTT, IGF1R, IKBKE, IL2, IL2RA, IL2RB, IL2RG, ILK,
ILKAP, INPPL1, INSR, IPCEF1, IQGAP1, IQGAP2, IQGAP3, IRF9, IRS1, ISCU, IST1, ITPK1, JAK1, JAK2, JAK3, KHDRBS1, KIF11, KIF1A, KIF20B, KIF2A, KIF4A, KIF5B, KIFC1, KIT, KLC1,
KLC2, KLC4, KNTC1, KRAS, KRT10, KRT85, LAMP1, LAMP2, LAMTOR1, LAMTOR2, LAMTOR3, LAMTOR4, LAMTOR5, LANCL1, LARP1, LARS1, LAT, LCK, LCP2, LEMD3, LGMN, LGR5, LIN7C, LMO7, LRBA,
LRCH4, LRP10, LRPAP1, LSG1, LYN, MAD2L1, MAF1, MAP1S, MAP2K2, MAP2K3, MAP2K4, MAP3K11, MAP3K2, MAP3K3, MAP3K4, MAP4K2, MAPK1, MAPK13, MAPK14, MAPK15, MAPK3, MAPK7, MAPK8, MAPK8IP3, MAPK9,
MAPKAP1, MAPKAPK2, MAPKAPK3, MAPRE1, MARK2, MAX, MCM2, MELK, METAP2, MLLT1, MLST8, MNAT1, MOB1B, MON2, MOSPD2, MTA2, MVB12A, MVP, MYC, MYCN, MYH9, MYO6, MYO7B, MYOF, NAAA,
NAGLU, NAPA, NAPG, NCAPG, NCBP1, NCSTN, NEDD1, NEK11, NEK6, NEK9, NEU1, NF1, NF2, NFKB1, NHERF1, NHERF2, NIBAN2, NKIRAS2, NLK, NQO2, NRAS, NRBP1, NSF, NSMCE3, NTRK1,
NUCLEOLIN, NUDC, NUP50, OSBP, OSBPL10, OSBPL11, OSBPL3, OSBPL8, OTUD4, OXSR1, PA2G4, PACSIN2, PAK4, PATL1, PCTP, PCYOX1, PDCD4, PDCD6, PDCD6IP, PDE4A, PDGFB, PDGFRB, PDIA3, PDPK1, PDS5A,
PDS5B, PDZD8, PELP1, PGAM5, PHB1, PHB2, PHKG2, PHLDA2, PHLDA3, PICK1, PIH1D1, PIK3C2A, PIK3C2B, PIK3CA, PIK3CB, PIK3CG, PIK3R1, PIK3R4, PIK3R6, PIN1, PIP4K2C, PITPNA, PITPNB, PITPNM1, PKMYT1,
PKN1, PKN2, PKN3, PLA2G4A, PLA2G4B, PLD1, PLD2, PLEC, PLEK2, PLEKHA1, PLEKHA2, PLEKHA5, PLEKHA7, PLEKHF2, PLEKHG3, PLEKHH1, PLIN3, PLK1, PLK4, PLS1, PMF1, PML, POLR2E, PPM1A, PPM1B,
PPP1CA, PPP1CB, PPP1R7, PPP1R9B, PPP2CA, PPP2R1B, PPP2R2A, PPP4R3A, PPP5C, PPT1, PRAF2, PREX1, PREX2, PRKAA1, PRKAB1, PRKAB2, PRKAG1, PRKAR2A, PRKCA, PRKCB, PRKCD, PRKCG, PRKCQ, PRKCZ, PRKD2,
PRKDC, PRMT5, PRPF31, PRR5, PRR5L, PSAP, PSEN1, PTEN, PTK2, PTK2B, PTK6, PTP4A1, PTPN1, PTPN11, PTPN6, PTPN9, RAB10, RAB11B, RAB13, RAB14, RAB17, RAB18, RAB19, RAB1A, RAB1B,
RAB20, RAB21, RAB23, RAB25, RAB2A, RAB33B, RAB35, RAB3GAP1, RAB3GAP2, RAB43, RAB5A, RAB5B, RAB5C, RAB6A, RAB7A, RAB8A, RAB9A, RABAC1, RABEP1, RABL2A, RABL3, RABL6, RAC1, RACGAP1, RACK1,
RALA, RALB, RAN, RANBP1, RANBP17, RANGAP1, RAP1A, RAP1GDS1, RAP2B, RAPGEF4, RASL11A, RB1, RBM10, RBX1, RELA, REPS1, RHEB, RHEBL1, RHOA, RHOF, RHOG, RHOT1, RHOT2, RIC8A, RICTOR,
RIF1, RIMS1, RIN1, RINT1, RIPK2, RMND1, ROCK1, ROCK2, RPL13, RPL17, RPL23, RPL23A, RPL26, RPL5, RPL7, RPRD1B, RPS16, RPS18, RPS3A, RPS6, RPS6KA1, RPS6KA3, RPS6KA4, RPS6KA5, RPS6KA6,
RPS6KB1, RPS6KB2, RPS9, RPTOR, RRAGA, RRAGB, RRAGC, RRAGD, RRAS, RRAS2, RRN3, RSF1, RSU1, RTN3, RUFY1, RUVBL1, RUVBL2, SACM1L, SAR1A, SCAMP1, SCAMP2, SCAMP3, SCAMP4, SCARB2, SCFD1,
SCFD2, SCP2, SCYL1, SDF4, SEC22B, SEC23A, SEC31A, SEC61A1, SEC61B, SEC61G, SEL1L, SELENBP1, SEPTIN10, SEPTIN11, SEPTIN14, SEPTIN2, SEPTIN7, SEPTIN8, SEPTIN9, SFT2D2, SFT2D3, SGK1, SGK3, SH2D3A, SH3BP1,
SH3GL2, SH3GLB1, SH3GLB2, SHB, SHC1, SHD, SIGMAR1, SIK2, SIK3, SIRT1, SIRT7, SKP1, SLC25A33, SLC30A9, SLK, SMAD2, SMAD4, SMC1A, SMC2, SMC3, SMC4, SMG1, SNAP23, SNAP29, SNAPIN,
SNF8, SNPH, SNTB2, SNX1, SNX12, SNX13, SNX14, SNX15, SNX17, SNX2, SNX27, SNX3, SNX4, SNX5, SNX6, SNX7, SNX8, SNX9, SOS1, SPAG5, SPC25, SPECC1L, SPEG, SPTBN1, SQSTM1,
SRC, SREBF1, SRRM1, SRRM2, STAG1, STAM, STAMBPL1, STARD10, STARD5, STARD7, STAT1, STAT3, STAT5A, STAT5B, STAT6, STEAP3, STK16, STK38, STK39, STOML2, STX12, STX16, STX17, STX18, STX3,
STX4, STX5, STX7, STXBP2, STXBP3, SUZ12, SWAP70, SYK, SYNE2, SYNJ2BP, TAF1, TAGLN2, TANK, TAOK1, TAOK3, TAP1, TAP2, TBC1D1, TBC1D10B, TBC1D15, TBC1D17, TBC1D4, TBC1D9B, TBK1, TEC,
TELO2, TERF1, TERT, TFRC, TGFBR1, TGFBRAP1, TIA1, TJP1, TJP2, TLN1, TLN2, TM9SF1, TMED1, TMED10, TMEM94, TNFAIP8, TNK1, TOM1, TP53, TP53BP2, TPCN1, TPCN2, TPX2, TRAF2, TRAF6,
TRAPPC3, TRAPPC4, TRAPPC5, TRIM24, TRIM28, TRRAP, TSC1, TSC2, TSG101, TTC19, TTI1, TTI2, TTN, TUBA1A, TUBA1B, TUBB, TUBGCP2, TWF1, TXLNA, TXLNG, TYK2, UBC, UBQLN1, UBR4, UCHL3,
UHRF1, ULK1, ULK3, UNC93B1, URGCP, USE1, USH1C, USO1, USP8, USP9X, VAC14, VAMP3, VAMP7, VAMP8, VAPA, VAPB, VASP, VAV1, VAV2, VCP, VDAC1, VIPAS39, VPS11, VPS16, VPS18,
VPS25, VPS26A, VPS28, VPS29, VPS33A, VPS33B, VPS35, VPS36, VPS37B, VPS39, VPS45, VPS4A, VPS4B, VPS51, VPS52, VRK1, VTA1, VTI1A, WASF2, WASH2P, WASHC2A, WASHC4, WASHC5, WASL, WDFY1,
WDFY3, WDR77, WEE1, WIZ, WLS, WNK1, XPO4, XPO7, XPOT, YES1, YIF1A, YKT6, YWHAB, YWHAE, YWHAQ, YWHAZ, ZFPL1, ZFYVE1, ZNF24, ZNF768, ZW10, ZWILCH, ZWINT

Gene set: MTOR
mechanistic target of rapamycin (serine/threonine kinase). The protein encoded by this gene belongs to a family of phosphatidylinositol kinase-related kinases. These kinases mediate cellular responses to stresses such as DNA damage and nutrient deprivation. This protein acts as the target for the cell-cycle arrest and immunosuppressive effects of the FKBP12-rapamycin complex. The ANGPTL7 gene is located in an intron of this gene. [provided by RefSeq, Sep 2008] (NCBI Entrez Gene Database, 2475)
Link: http://www.ncbi.nlm.nih.gov/gene/2475
